LINC02469
Homo sapiens, Enrichr library lncHUB lncRNA Co-Expression

Set type: genes whose expression correlates most with the named gene across public RNA-seq samples
Resource: https://amp.pharm.mssm.edu/lnchub/

Genes (100):
ABCC4, ACP3, ADPRM, ADRB1, ALDH1A3, ANKH, ANO7, ANTXR2, ARFGAP3, ARG2, ARHGAP6, CAB39L, CAMKK2, CANT1, CFAP69, CHRM1, CHRNA2, COQ6, CPLX3, CPNE4, CREB3L4, DHRS7, DMXL1, ENTPD5, ERGIC1,
FAAH, FBXO25, FOLH1, GABRG3, GLB1L2, GOLM1, H2AJ, H2BC21, HERPUD1, HOXB13, KLK3, KLK4, LMAN1L, MESP1, MSMB, MTREX, NAAA, NANS, NDRG3, NEDD4L, NEFH, NKX3-1, NWD1, OR51E2, PABPC1L2B,
PAK1IP1, PCNX4, PDE9A, PDLIM5, PGM3, PIGH, PLPP1, PLPP6, PMEPA1, PNPLA7, POTEG, POTEH, POTEM, PPP3CA, PRAC1, PRAC2, PRIM2, RAB3B, RABEP2, RCAN3, RDH11, RNF41, RWDD2A, SEC22C, SLC2A12,
SLC30A4, SLC45A3, SORD, SPDEF, SPON2, STEAP1, STEAP2, SYT7, TBL1Y, TBPL1, TESK2, TMEFF2, TMPRSS2, TRIM36, TRIM68, TRPM4, TRPM8, TRPV6, TSPAN1, TXNDC16, VTI1B, YIPF1, ZNF350, ZNF613, ZNF761
